Phenotype: enlarged gallbladder
Species: Mus musculus
Database: Mouse Genome Informatics, Mammalian Phenotype annotations of single-gene genotypes
Description: increased size of the gall bladder, the organ that serves as a storage reservoir for bile
Identifier: MP:0009342
Synonyms: enlarged cholecyst; enlarged gall bladder; increased gallbladder size
Parent terms: is a visceromegaly; is a abnormal gallbladder size
Child terms with annotated genes: increased gallbladder volume (1)

Genes whose perturbation gives this phenotype (24):
- Bicc1 (BicC family RNA binding protein 1): Bicc1<jcpk>/Bicc1<jcpk> PMID:7723240
- Vti1b (vesicle transport through interaction with t-SNAREs 1B): Vti1b<tm1Gfvm>/Vti1b<tm1Gfvm> PMID:12861006
- Cftr (CF transmembrane conductance regulator): Cftr<tm1Bay>/Cftr<tm1Bay> PMID:7505691; Cftr<tm3Hgu>/Cftr<tm3Hgu> PMID:8605891
- Tent4a (terminal nucleotidyltransferase 4A): Tent4a<tm1b(EUCOMM)Hmgu>/Tent4a<tm1b(EUCOMM)Hmgu>
- Sik3 (SIK family kinase 3): Sik3<tm1Htake>/Sik3<tm1Htake> PMID:22662228
- Tprg1 (transformation related protein 63 regulated 1): Tprg1<em1(IMPC)Mbp>/Tprg1<em1(IMPC)Mbp>
- Cand1 (cullin associated and neddylation disassociated 1): Cand1<em1(IMPC)Mbp>/Cand1<+>
- Asic3 (acid-sensing ion channel 3): Asic3<em1(IMPC)Mbp>/Asic3<em1(IMPC)Mbp>
- Shisal1 (shisa like 1): Shisal1<em1(IMPC)Ccpcz>/Shisal1<em1(IMPC)Ccpcz>
- Plcb4 (phospholipase C, beta 4): Plcb4<tm1b(EUCOMM)Wtsi>/Plcb4<tm1b(EUCOMM)Wtsi>
- Itch (itchy, E3 ubiquitin protein ligase): Itch<tm1b(EUCOMM)Hmgu>/Itch<tm1b(EUCOMM)Hmgu>
- Lrrc17 (leucine rich repeat containing 17): Lrrc17<em1(IMPC)Ccpcz>/Lrrc17<em1(IMPC)Ccpcz>
- Sult1a1 (sulfotransferase family 1A, phenol-preferring, member 1): Sult1a1<em1(IMPC)Ccpcz>/Sult1a1<em1(IMPC)Ccpcz>
- Rnf5 (ring finger protein 5): Rnf5<tm1.1(KOMP)Vlcg>/Rnf5<+>
- Wwox (WW domain-containing oxidoreductase): Wwox<em1Mald>/Wwox<em1Mald> PMID:36828035
- Neurl4 (neuralized E3 ubiquitin protein ligase 4): Neurl4<em1(IMPC)Mbp>/Neurl4<em1(IMPC)Mbp>
- Slc15a5 (solute carrier family 15, member 5): Slc15a5<em1(IMPC)H>/Slc15a5<em1(IMPC)H>
- Nr1h4 (nuclear receptor subfamily 1, group H, member 4): Nr1h4<tm1.1Mbj>/Nr1h4<tm1.1Mbj> PMID:23700488
- Tmcc2 (transmembrane and coiled-coil domains 2): Tmcc2<em1(IMPC)Mbp>/Tmcc2<+>
- Slc10a1 (solute carrier family 10 (sodium/bile acid cotransporter family), member 1): Slc10a1<em1(IMPC)Mbp>/Slc10a1<em1(IMPC)Mbp>
- Aim2 (absent in melanoma 2): Aim2<em1(IMPC)Ccpcz>/Aim2<em1(IMPC)Ccpcz>
- Shank1 (SH3 and multiple ankyrin repeat domains 1): Shank1<em1(IMPC)Mbp>/Shank1<em1(IMPC)Mbp>
- Rnf208 (ring finger protein 208): Rnf208<em1(IMPC)Ccpcz>/Rnf208<em1(IMPC)Ccpcz>
- Sox4 (SRY (sex determining region Y)-box 4): Sox4<em1(IMPC)Mbp>/Sox4<+>

Further genes annotated to more specific terms (1):
Cckar
